Organism: Homo sapiens
Source: CellMarker 2.0
Tissue: Kidney
Condition: normal

Marker genes (6):
- ACTC1 (actin alpha cardiac muscle 1): experiment (PMID 35032430)
- MYL1+: review (PMID 31265809)
- MYL11 (myosin light chain 11): experiment (PMID 35032430)
- MYOG+: review (PMID 31265809)
- TNNC2 (troponin C2, fast skeletal type): experiment (PMID 35032430)
- TTN (titin): experiment (PMID 35032430)

Cell type: Muscle cell, Kidney
Cell Ontology: CL:0000187
Papers: In Vivo Developmental Trajectories of Human Podocyte Inform In Vitro Differentiation of Pluripotent Stem Cell-Derived Podocytes. Developmental cell 2019 (PMID 31265809) | SARS-CoV-2 infects the human kidney and drives fibrosis in kidney organoids. Cell stem cell 2022 (PMID 35032430)
